Organism: Xenopus tropicalis
Source: Gene Ontology annotations
Aspect: biological process
Further genes annotated only to more specific terms: 2004
Evidence codes: IBA biological aspect of ancestor; IEA electronic annotation

Genes annotated directly (3):
- comt.2 (catechol-O-methyltransferase gene 2): acts upstream of or within, IEA | involved in, IBA
- LOC100135405 (uncharacterized LOC100135405): acts upstream of or within, IEA | involved in, IBA
- comt (catechol-O-methyltransferase): acts upstream of or within, IEA | involved in, IBA

Genes annotated directly: acts upstream of or within, IEA (36):
zbtb7b LOC100490952 acvr2b chrdl2 XB5832479 bmp6 LOC101730234 chrdl1 mast2 acvr2a LOC101735265 ppargc1a hey1 cul4a LOC100487535 zfp90 XB5904899 mast4 mast3 tbx4 bmp8 znf574 LOC100493522 bmp7.2 znf569l
LOC101730708 tbx5 LOC108644826 bmp5 hey2 LOC116407549 LOC108648856 LOC100490457 rb1 socs1 LOC101731555

Genes annotated directly: involved in, IBA (13):
- tomt (transmembrane O-methyltransferase homolog)
- figla (folliculogenesis specific bHLH transcription factor)
- LOC100489188 (pancreas transcription factor 1 subunit alpha-like)
- twist1 (twist family bHLH transcription factor 1)
- LOC116411068 (transcription factor 23-like)
- ptf1a (pancreas associated transcription factor 1a)
- LOC100493338 (transcription factor 15)
- ferd3l (Fer3-like bHLH transcription factor)
- scx (scleraxis bHLH transcription factor)
- LOC100498399 (catechol O-methyltransferase A)
- mkks (MKKS centrosomal shuttling protein)
- tcf24 (transcription factor 24)
- tcf15 (transcription factor 15)

GO term: developmental process
A biological process whose specific outcome is the progression of an integrated living unit: an anatomical structure (which may be a subcellular structure, cell, tissue, or organ), or organism over time from an initial condition to a later condition.
Identifier: GO:0032502
Parent terms: is a biological_process
Child terms with annotated genes: developmental process involved in reproduction (129); anatomical structure morphogenesis (769); developmental maturation (33); developmental induction (4); dedifferentiation (1); anatomical structure arrangement (1); developmental growth (61); anatomical structure formation involved in morphogenesis (191); anatomical structure development (1818); cellular developmental process (1105); anatomical structure regression (2); maintenance of cell number (16)
